Organism: Sus scrofa
Source: Gene Ontology annotations
Aspect: biological process
Evidence codes: IBA biological aspect of ancestor

Genes annotated directly (2):
- CYP11A1 (cytochrome P450 family 11 subfamily A member 1): involved in, IBA
- CYP11B1: involved in, IBA

Further genes annotated to more specific terms (2):
- CACNA1H (calcium voltage-gated channel subunit alpha1 H)
- CYP17A1 (cytochrome P450 family 17 subfamily A member 1)

GO term: cortisol metabolic process
The chemical reactions and pathways involving cortisol, the steroid hormone 11-beta-17,21-trihydroxypregn-4-ene-3,20-dione. Cortisol is synthesized from cholesterol in the adrenal gland and controls carbohydrate, fat and protein metabolism and has anti-inflammatory properties.
Identifier: GO:0034650
Synonyms: cortisol metabolism
Parent terms: is a glucocorticoid metabolic process; is a primary alcohol metabolic process; is a ketone metabolic process; is a olefinic compound metabolic process; is a tertiary alcohol metabolic process
Child terms with annotated genes: cortisol biosynthetic process (2)
